tularemia
Homo sapiens, Harmonizome dataset DISEASES Text-mining Gene-Disease Association Evidence Scores

A primary bacterial infectious disease that has_material_basis_in Francisella tularensis, which is transmitted_by dog tick bite (Dermacentor variabilis), transmitted_by deer flies (Chrysops sp) or transmitted_by contact with infected animal tissues. (Human Disease Ontology, DOID_2123)

Set type: disease
Association: gene-disease associations from automated text-mining of biomedical literature
Measurement: association by text-mining

Genes (119):
STAB2 CLPB TLR2 PPP1R14A AIM2 CARD17P MYD88 SLC37A1 LAMP1 FTL PSME2 SECTM1 HSPD1 MRC1 PLEK2 TLR6 DECR1 CTSD CD79A TNF MTHFS CDS2 TLR1 TLR4 CD4
HAUS3 CCL2 CLPP MYLIP NDUFAB1 IFNAR2 TNFAIP6 KCNAB2 OGN PDP1 WDHD1 ITGAM GBP1 GUSB SUMF2 EPS15 LAMP2 UST SYK PRKCZ PTGFR GNG8 IL1B THEM5 MMUT
HSPE1 IL17A TIRAP CPA6 CD86 SLC7A5 NUCLEOLIN NME4 CHIA NME3 EEA1 INPP5D ACOT13 IL18BP STAT1 DHPS LRP5 AGPS IL2 LYZ CAT CAMP CD80 SLC1A5 IFNAR1
CXCL1 S100A9 BTC NELFCD CRP SDHA TREM1 RTN4R IL23A PROCR PLPP3 EEF1A1 CD40 OGDH PRDX1 CD69 CPB1 IL22 PLA2G4A CHI3L1 IL4 KAT5 ADSL AFF2 IL6
BPI ACHE ITGA2 ACO2 GCH1 ADA GOT1 GOT2 TLR5 KIT TNFSF10 HMGB1 GZMB PRF1 SPP1 HP HPR TSPO ELANE
